SREBP signaling pathway
Drosophila melanogaster, Gene Ontology annotations

The series of molecular signals from the endoplasmic reticulum to the nucleus generated as a consequence of decreased levels of one or more sterols (and in some yeast, changes in oxygen levels) and which proceeds through activation of a sterol response element binding transcription factor (SREBP) to result in up-regulation of target gene transcription.

Identifier: GO:0032933
Synonyms: endoplasmic reticulum to nucleus sterol response pathway; endoplasmic reticulum-nuclear sterol response pathway; ER to nucleus sterol response pathway; ER-nuclear sterol response pathway; positive regulation of sterol regulatory element binding protein target gene transcription; positive regulation of sterol regulatory element binding protein target gene transcription involved in sterol depletion response
Parent terms: is a ER-nucleus signaling pathway; is a cellular response to sterol depletion
Aspect: biological process
Evidence codes: IBA biological aspect of ancestor; IDA direct assay; IEA electronic annotation; IMP mutant phenotype

Genes annotated directly (3):
- SCAP (SREBP cleavage activating protein): involved in, IEA; IBA
- SREBP (Sterol regulatory element binding protein): involved in, IDA PMID:9632664
- schlank (schlank): involved in, IMP PMID:19834458
